Organism: Mus musculus
Source: miEAA, miRBase Seed family mature

microRNAs (1):
mmu-miR-509-3p

microRNA set: GAUUGAC
